Relations of Homo sapiens SLC27A6 in MSigDB transcription factor motif sets, through Pathway Commons

SLC27A6 has its expression controlled by TCF3.